Compound: NSC695051
Species: Homo sapiens
Database: DSigDB
Evidence: PubChem bioassay activity

Targets (2):
- SLC12A5 (solute carrier family 12 member 5)
- AHR (aryl hydrocarbon receptor)
